# hsa-miR-1255b

Organism: Homo sapiens
Source: Harmonizome dataset TargetScan Predicted Nonconserved microRNA Targets
Set type: microRNA
Association: target gene-microRNA associations predicted using nonconserved miRNA seed sequences
Measurement: association by computational motif search

Genes (368):
PPP2R1B, MID1, LACC1, MTHFS, HNMT, SLC5A7, GAB1, ZNF623, ELK4, INSL4, TCF24, ACSM6, UPP2, PHYKPL, ST20-MTHFS, GNAL, PRPF39, ZNF420, ALDH5A1, MSS51, LINC01205, TCHHL1, C1orf185, TBC1D5, ADTRP,
PRDM10, NFKBIE, CD200, CENPO, IL27, CLEC4G, UBE3A, PDE6B, ZNF564, ARHGEF33, TIGAR, TM9SF1, SEC63, PGAP1, CCDC6, CEACAM1, DERA, RAD51B, ARHGAP24, ZNF805, HCP5, GHRHR, DISC1, SPRING1, COL11A1,
SDHAF3, CHTF8, EMP1, TSPAN7, CLEC4M, CEP44, CEP57L1, EPDR1, MICOS10, LITAF, PI3, METTL25B, MS4A15, NMNAT2, KIAA1549L, FHIP2A, IL5RA, FUT1, EEIG1, PNMA8A, ZNF493, DPYSL2, ERBB3, RCN2, SUPT7L,
SH2D7, ARHGAP25, NBPF3, LRCH1, NPC1L1, FAM124A, DNAJC18, HDGF, SPRED2, NBPF15, NBPF14, SCG3, PUS7L, OPN5, ANAPC13, TPI1, ERLIN2, LRRC10B, VIT, KLHL31, NALF2, CALM3, GDAP1, MRPS21, AOC3,
LINC02860, IGFBP4, ST6GALNAC2, SLC71A2, KRT10-AS1, ALDOB, LY6G6C, TLR7, AGPAT1, ASB12, ACBD3, FAIM2, CAPSL, TMUB2, ABCA3, LSM8, RAD51AP1, DDN, ADAMTS3, RNF8, HROB, HEXA, MYOG, BATF3, LHFPL1,
SLC6A15, TMC8, SCN2A, HSD3B7, SUGP1, MYRIP, OAS2, NXN, RHOG, KRT74, ZNF93, IQSEC3, CNTNAP1, AP3M1, CLDN23, S100B, RPGRIP1L, ZDHHC22, SPOP, FBXO16, PRPH2, HOXA4, TRIM34, TRIM6-TRIM34, ITGA2,
FOXN1, ATP2B4, CORO2B, TM7SF2, EOLA1, CPA4, SH3BP2, ZNF350, TPRG1L, GPR62, PCMTD2, TECPR2, ECPAS, COL9A3, GJB6, GPRC5A, MMUT, TMEM233, AK5, HLA-DPB1, B4GALNT3, GDPD4, CELF3, CXCL12, AVIL,
TEAD2, MAP2, NBPF11, ENKUR, ZNF662, DEFA1, LRSAM1, CDH17, SLC2A14, FLII, KCNK5, OR51E1, SEC22C, LANCL2, BANF1, RNF215, RUNX1, PLEKHH1, VDAC1, LINC01600, NODAL, SPAG8, DHX37, YTHDF1, ECH1,
DEFA1B, OLFM4, NOD2, PNMA3, PRSS33, ZNF529, MORN3, ST7, RHBDD1, MARCHF9, HSBP1L1, ZNF346, RRP36, SELENOP, KCNK6, TLCD3A, ARHGEF38, MSANTD2, RNF146, CDC25A, STXBP1, SATL1, GLIPR1L2, IRF8, TAF12,
BRF1, KCNJ11, BTBD2, RNF39, ESRRG, POU6F1, TREM1, MYO5A, FKRP, SERPINA11, RAB4A, SPC25, PLAAT5, MYO6, APOBEC3C, IGSF22, MMS22L, NUTM1, ZNF345, VWA3A, ACTN2, METTL16, PFKFB2, ARL6, DPYSL4,
KCTD16, IKZF4, MAS1, HSPBAP1, GRIA4, AP3M2, SLC29A4, ADA2, OXA1L, WDFY3, JPT1, FBL, SYP, TECRL, COL5A1, TRIAP1, ASB4, TULP4, TTI2, SH3TC2, ZNF18, IL16, TYW3, POM121L12, BCL6,
PRPF19, SSH3, ATF6B, SRP68, IGSF11, ERV3-1, NEU3, H2BC18, CDK12, PLXDC1, MOG, MDM2, ARHGEF2, PLEKHB1, UROC1, C5AR1, UBE2H, CAMTA1, CHM, CRYBG1, SLC45A3, FUS, GNGT2, SLC26A8, NKD1,
ABLIM2, PHLDA2, GBE1, C22orf39, OASL, LIX1, SRD5A3, BRWD1, KIAA1328, SLC17A6, GSTZ1, DIP2C, STX12, HTRA3, CBX3, IQGAP3, KLHDC10, ITCH, PPP1R17, TIGIT, ANXA9, SGIP1, SOX17, RRP12, GRM6,
RSPO3, SDC4, KRTAP4-12, OSMR, CORO7, GIGYF1, BTN1A1, TP53TG3C, RSAD2, CUL4B, TP53TG3B, PSMB11, UGDH, PATJ, ARK2N, MUC22, LRRFIP1, XRCC3, RCSD1, SLC2A3, PPCDC, WNT8B, MKX, MPDU1, SIRPB1,
EIF2AK1, GSR, DHCR7, TASP1, ANKRD39, RGR, TIMP2, FBXO27, GABRG2, OGFOD3, RUBCNL, ANKH, EPHA2, SLC12A8, ZNF500, CSF1R, THSD4, FXYD6

Link: http://www.targetscan.org/cgi-bin/targetscan/vert_70/targetscan.cgi?mirg=hsa-miR-1255b
